GO term: protein-glutamine N-methyltransferase activity
Species: Candida albicans SC5314
Database: Gene Ontology annotations
Description: Catalysis of the reaction: L-glutaminyl-[protein] + S-adenosyl-L-methionine = N(5)-methyl-L-glutaminyl-[protein] + S-adenosyl-L-homocysteine + H+.
Identifier: GO:0036009
Synonyms: protein glutamine N-methylase activity; protein glutamine N-methyltransferase activity
Parent terms: is a N-methyltransferase activity; is a protein methyltransferase activity; is a S-adenosylmethionine-dependent methyltransferase activity
Child terms with annotated genes: histone H2AQ104 methyltransferase activity (1)
Aspect: molecular function
Evidence codes: IBA biological aspect of ancestor

Genes annotated directly (1):
- CAALFM_CR04150WA (S-adenosylmethionine-dependent methyltransferase): enables, IBA

Further genes annotated to more specific terms (1):
NOP1
